# cone-rod dystrophy 3

Organism: Rattus norvegicus
Source: Rat Genome Database disease ontology annotations
Evidence codes: ISO sequence orthology; ISS sequence or structural similarity

A cone-rod dystrophy that has material basis in homozygous or compound heterozygous mutation in the ABCA4 gene on chromosome 1p22.

Genes annotated directly (3):
- Abca4 (ATP binding cassette subfamily A member 4): ISO from CTD; ISO from OMIM; ISO from ClinVar PMID:10090887; 2 more
- Adam9 (ADAM metallopeptidase domain 9): ISO from OMIA PMID:20691256
- Ush2a (usherin): ISO from ClinVar PMID:25741868

Identifier: DOID:0111013
Synonyms: CORD3
Parent terms: is a cone-rod dystrophy
